pronucleus
Bos taurus, Gene Ontology annotations

The nucleus of either the ovum or the spermatozoon following fertilization. Thus, in the fertilized ovum, there are two pronuclei, one originating from the ovum, the other from the spermatozoon that brought about fertilization; they approach each other, but do not fuse until just before the first cleavage, when each pronucleus loses its membrane to release its contents.

Identifier: GO:0045120
Parent terms: is a nucleus
Child terms with annotated genes: female pronucleus (5); male pronucleus (4)
Aspect: cellular component
Evidence codes: IDA direct assay; IEA electronic annotation

Genes annotated directly (4):
- HNF1A (HNF1 homeobox A): located in, IEA
- PLCZ1 (phospholipase C zeta 1): located in, IEA
- EED (embryonic ectoderm development): located in, IEA
- WASF1 (WASP family member 1): located in, IDA PMID:15581863

Further genes annotated to more specific terms (5):
TET3, SLC2A1, RIF1, STPG4, CCNA2
